Organism: Xenopus laevis
Source: Gene Ontology annotations
Aspect: molecular function
Evidence codes: ISS sequence or structural similarity

Genes annotated directly (2):
- esyt2.S (extended synaptotagmin-like protein 2 S homeolog): enables, ISS
- esyt2.L (extended synaptotagmin-like protein 2 L homeolog): enables, ISS

GO term: phosphatidylethanolamine binding
Binding to a phosphatidylethanolamine, a class of glycerophospholipids in which a phosphatidyl group is esterified to the hydroxyl group of ethanolamine.
Identifier: GO:0008429
Parent terms: is a phospholipid binding
